Organism: Homo sapiens
Source: Probes & Drugs

Targets (8):
- ALDH1A1 (aldehyde dehydrogenase 1 family member A1): biochemical pActivity 6.05
- FTL (ferritin light chain): biochemical pActivity 4.85
- KMT2A (lysine methyltransferase 2A): biochemical pActivity 4.4
- LMNA (lamin A/C): biochemical pActivity 4.45
- MEN1 (menin 1): biochemical pActivity 4.4
- RXFP1 (relaxin family peptide receptor 1): biochemical pActivity 4.4
- TGR: biochemical pActivity 4.35
- TP53 (tumor protein p53): biochemical pActivity 4.6

Compound: PD230577
